Gene list: emx2
Organism: Homo sapiens
Source: Harmonizome dataset GeneRIF Biological Term Annotations
Set type: biological term
Association: gene-biological term associations from literature-supported statements describing functions of genes
Measurement: association by literature curation
empty spiracles homeobox 2. This gene encodes a homeobox-containing transcription factor that is the homolog to the 'empty spiracles' gene in Drosophila. Research on this gene in humans has focused on its expression in three tissues: dorsal telencephalon, olfactory neuroepithelium, and urogenetial system. It is expressed in the dorsal telencephalon during development in a low rostral-lateral to high caudal-medial gradient and is proposed to pattern the neocortex into defined functional areas. It is also expressed in embryonic and adult olfactory neuroepithelia where it complexes with eukaryotic translation initiation factor 4E (eIF4E) and possibly regulates mRNA transport or translation. In the developing urogenital system, it is expressed in epithelial tissues and is negatively regulated by HOXA10. Alternative splicing results in multiple transcript variants encoding distinct proteins.[provided by RefSeq, Sep 2009] (NCBI Entrez Gene Database, 2018)

Genes (5):
TENM1 PAX6 PTEN HOXA10 EMX2
